Organism: Rattus norvegicus
Source: Gene Ontology annotations
Aspect: molecular function
Evidence codes: IDA direct assay; IEA electronic annotation; ISO sequence orthology

Genes annotated directly (6):
- Lrp2 (LDL receptor related protein 2): enables, IDA PMID:11805171
- Slc4a1 (solute carrier family 4 member 1 (Diego blood group)): enables, ISO
- Hp (haptoglobin): enables, IDA PMID:6279649; IEA; ISO
- Hbb-b1: enables, ISO
- Cubn (cubilin): enables, IDA PMID:11805171
- Ahsp: enables, IEA

Further genes annotated to more specific terms (6):
Hbb-b2, Hbb-bt, Hbbl1, Hbe1, Hbe2, Hbg1

GO term: hemoglobin binding
Binding to hemoglobin, an oxygen carrying, conjugated protein containing four heme groups and globin.
Identifier: GO:0030492
Synonyms: haemoglobin binding
Parent terms: is a protein binding
Child terms with annotated genes: hemoglobin alpha binding (7); hemoglobin beta binding (1)
